LRRTM3 (Homo sapiens): relations recorded in curated interaction databases

LRRTM3 interacts with ADCY9 (BioGRID) [PMID 33961781]; ARIH1 (BioGRID) [PMID 33961781]; CEBPZ (BioGRID) [PMID 33961781]; CNPY3 (BioGRID) [PMID 33961781]; CNPY4 (BioGRID) [PMID 33961781]; GAPDHS (BioGRID) [PMID 33961781]; GPC1 (BioGRID) [PMID 33961781]; GPC3 (BioGRID) [PMID 33961781]; GPC4 (BioGRID) [PMID 33961781]; GPC6 (BioGRID) [PMID 33961781]; H1-1 (BioGRID) [PMID 33961781]; LRRTM4 (BioGRID) [PMID 33961781]; NRXN3 (BioGRID) [PMID 33961781]; PCYOX1 (BioGRID) [PMID 33961781]; PRKAA2 (BioGRID) [PMID 31900314]; SGPL1 (BioGRID) [PMID 33961781]; TGFBR3 (BioGRID) [PMID 33961781]; TMED8 (BioGRID) [PMID 33961781]; TRIM25 (BioGRID) [PMID 29117863].